Organism: Mus musculus
Source: miEAA, GO Annotations indirect mature

microRNAs (2):
- mmu-miR-541-5p
- mmu-miR-7b-5p

microRNA set: plasma membrane bounded cell projection organization (GO:0120036)
